ion homeostasis (GO:0050801)
Danio rerio, FishEnrichr library GO Biological Process GeneRIF Predicted zscore

Set type: genes predicted for the term from their co-expression with genes already linked to it

Genes (97):
- abcc4 (ATP binding cassette subfamily C member 4 (PEL blood group))
- akt2 (AKT serine/threonine kinase 2)
- alcamb (activated leukocyte cell adhesion molecule b)
- apoba (apolipoprotein Ba)
- arf1 (ARF GTPase 1)
- cad (carbamoyl-phosphate synthetase 2, aspartate transcarbamylase, and dihydroorotase)
- canx (calnexin)
- cav1 (caveolin 1)
- cavin1b (caveolae associated protein 1b)
- cd2ap (CD2 associated protein)
- cdh2 (cadherin 2, type 1, N-cadherin (neuronal))
- cemip2 (cell migration inducing hyaluronidase 2)
- cers2b (ceramide synthase 2b)
- col12a1b (collagen, type XII, alpha 1b)
- col18a1a (collagen type XVIII alpha 1 chain a)
- creb3l2 (cAMP responsive element binding protein 3 like 2)
- csad (cysteine sulfinic acid decarboxylase)
- dag1 (dystroglycan 1)
- dlx3b (distal-less homeobox 3b)
- dlx4b (distal-less homeobox 4b)
- dlx5a (distal-less homeobox 5a)
- dusp6 (dual specificity phosphatase 6)
- ebf2 (EBF transcription factor 2)
- efnb2b (ephrin B2b)
- erbb2 (erb-b2 receptor tyrosine kinase 2)
- erbb3a (erb-b2 receptor tyrosine kinase 3a)
- fabp1b.1 (fatty acid binding protein 1b, tandem duplicate 1)
- fbn3 (fibrillin 3)
- fn1a (fibronectin 1a)
- frem1b (Fras1 related extracellular matrix 1b)
- frem3 (Fras1 related extracellular matrix 3)
- fzd2 (frizzled class receptor 2)
- fzd7a (frizzled class receptor 7a)
- gata5 (GATA binding protein 5)
- gli2a (GLI family zinc finger 2a)
- gli2b (GLI family zinc finger 2b)
- gna12a (G protein subunit alpha 12a)
- greb1 (growth regulating estrogen receptor binding 1)
- grhl1 (grainyhead like transcription factor 1)
- hoxb1a (homeobox B1a)
- hspg2 (heparan sulfate proteoglycan 2)
- igf2bp1 (insulin like growth factor 2 mRNA binding protein 1)
- il4r.1 (interleukin 4 receptor, tandem duplicate 1)
- il6st (interleukin 6 cytokine family signal transduce)
- inppl1a (inositol polyphosphate phosphatase like 1a)
- ism1 (isthmin 1)
- jam3b (junctional adhesion molecule 3b)
- jupa (junction plakoglobin a)
- kdm7aa (lysine demethylase 7A a)
- kdr (kinase insert domain receptor (a type III receptor tyrosine kinase))
- krt8 (keratin 8)
- lama1 (laminin subunit alpha 1)
- lamb1a (laminin subunit beta 1a)
- lbx2 (ladybird homeobox 2)
- ltbp3 (latent transforming growth factor beta binding protein 3)
- macf1a (microtubule actin crosslinking factor 1a)
- meox1 (mesenchyme homeobox 1)
- met (MET proto-oncogene, receptor tyrosine kinase)
- mmp15b (matrix metallopeptidase 15b)
- mmp2 (matrix metallopeptidase 2)
- mthfd1b (methylenetetrahydrofolate dehydrogenase (NADP+ dependent) 1b)
- myh9a (myosin, heavy chain 9a, non-muscle)
- myo1cb (myosin Ic, paralog b)
- net1 (neuroepithelial cell transforming 1)
- nkx2.7 (NK2 transcription factor related 7)
- notch3 (notch receptor 3)
- paics (phosphoribosylaminoimidazole carboxylase, phosphoribosylaminoimidazole succinocarboxamide synthetase)
- pdgfrb (platelet-derived growth factor receptor, beta polypeptide)
- pkd2 (polycystic kidney disease 2)
- plod1a (procollagen-lysine, 2-oxoglutarate 5-dioxygenase 1a)
- plxnb2a.1 (plexin b2a, tandem duplicate 1)
- ppp2r3a (protein phosphatase 2, regulatory subunit B'', alpha)
- prdm5 (PR domain containing 5)
- prpf8 (pre-mRNA processing factor 8)
- prps1a (phosphoribosyl pyrophosphate synthetase 1A)
- rab11a (RAB11a, member RAS oncogene family)
- rock2a (rho-associated, coiled-coil containing protein kinase 2a)
- sec31a (SEC31 homolog A, COPII coat complex component)
- slc2a10 (solute carrier family 2 member 10)
- smo (smoothened, frizzled class receptor)
- smpd2a (sphingomyelin phosphodiesterase 2a)
- sulf1 (sulfatase 1)
- tars1 (threonyl-tRNA synthetase 1)
- tfap2c (transcription factor AP-2 gamma (activating enhancer binding protein 2 gamma))
- tnfrsf1a (tumor necrosis factor receptor superfamily, member 1a)
- tp63 (tumor protein p63)
- unc45b (unc-45 myosin chaperone B)
- vclb (vinculin b)
- vgll4b (vestigial-like family member 4b)
- wee1 (WEE1 G2 checkpoint kinase)
- wls (Wnt ligand secretion mediator)
- wnt3a (wingless-type MMTV integration site family, member 3A)
- wnt5b (wingless-type MMTV integration site family, member 5b)
- wwtr1 (WW domain containing transcription regulator 1)
- yap1 (Yes1 associated transcriptional regulator)
- ybx1 (Y box binding protein 1)
- zbtb16a (zinc finger and BTB domain containing 16a)
